Transcription factor: Epc1 (enhancer of polycomb homolog 1)
Species: Mus musculus
Database: TFLink, small-scale evidence

Targets (1):
- Tagln (transgelin): inferred by curator [TRRUST]; PMID 22398275, 29087512
